microRNA set: Smad5
Species: Mus musculus
Database: miEAA, TransmiR Transcription factors precursor

microRNAs (3):
mmu-mir-106b, mmu-mir-25, mmu-mir-93
